Organism: Homo sapiens
Source: Harmonizome dataset DisGeNET Gene-Disease Associations
Set type: disease
Association: gene-disease associations curated from genetic association studies
Measurement: genetic association by data aggregation from genome-wide association and other genetic association studies

Genes (35):
RNASEH2A, NODAL, GLI3, GAS1, GLI2, SIX3, JMJD1C, RNASEH2C, SMOC1, VAC14, RREB1, SHH, SF3B4, TREX1, IFIH1, GP1BB, UFD1, VANGL1, FANCB, TGIF1, FIG4, TWSG1, ARVCF, FUZ, SEC24C,
RNASEH2B, COMT, HIRA, ADAR, HYLS1, KIF7, SAMHD1, TBC1D24, CRIPTO, TBX1

Gene list: Arhinencephaly
Link: https://www.disgenet.org/browser/0/1/0/C0078982
